RP11-936I5.1
Homo sapiens, miEAA, NPInter mature

microRNAs (11):
hsa-miR-138-2-3p, hsa-miR-139-3p, hsa-miR-154-3p, hsa-miR-212-5p, hsa-miR-326, hsa-miR-328-3p, hsa-miR-330-3p, hsa-miR-361-3p, hsa-miR-362-5p, hsa-miR-370-3p, hsa-miR-382-5p
